GO term: membrane attack complex
Species: Xenopus laevis
Database: Gene Ontology annotations
Description: A protein complex produced by sequentially activated components of the complement cascade inserted into a target cell membrane and forming a pore leading to cell lysis via ion and water flow.
Identifier: GO:0005579
Synonyms: MAC; TCC; terminal complement complex
Parent terms: is a pore complex; is a plasma membrane protein complex
Aspect: cellular component
Evidence codes: IEA electronic annotation

Genes annotated directly: part of, IEA (7):
- c6.2.L (complement C6, gene 2 L homeolog)
- c6.L (complement C6, gene 1 L homeolog)
- c7.S (complement C7 S homeolog)
- c8a.L (complement C8 alpha chain L homeolog)
- c8b.L (complement C8 beta chain L homeolog)
- c8g.S (complement component 8, gamma polypeptide S homeolog)
- c9.L (complement C9 L homeolog)
